semicircular canal fusion
Danio rerio, Gene Ontology annotations

Creation of the central hole of the semicircular canal by sealing the edges of the pouch that forms during the process of semicircular canal formation.

Identifier: GO:0060879
Parent terms: is a tube closure; part of semicircular canal formation
Aspect: biological process
Evidence codes: IMP mutant phenotype

Genes annotated directly (1):
- psmc3 (proteasome 26S subunit, ATPase 3): involved in, IMP PMID:32500975
